pontocerebellar hypoplasia type 12
Xenopus laevis, Alliance of Genome Resources disease annotations

A pontocerebellar hypoplasia that has material basis in homozygous or compound heterozygous mutation in the COASY gene on chromosome 17q21.2.

Identifier: DOID:0112327
Synonyms: COASY-related pontocerebellar hypoplasia; PCH12
Parent terms: is a autosomal recessive disease; is a pontocerebellar hypoplasia
Evidence codes: IEA electronic annotation

Associated genes (1):
- coasy.L (Coenzyme A synthase L homeolog): implicated via orthology, IEA based on COASY (Hsa)
